insulin receptor activity
Gallus gallus, Gene Ontology annotations

Combining with insulin receptor ligand and transmitting the signal across the plasma membrane to initiate a change in cell activity.

Identifier: GO:0005009
Synonyms: insulin-activated receptor activity
Parent terms: is a transmembrane receptor protein tyrosine kinase activity; is a protein-hormone receptor activity
Aspect: molecular function
Evidence codes: IBA biological aspect of ancestor; IEA electronic annotation

Genes annotated directly (3):
- IGF1R (insulin like growth factor 1 receptor): enables, IBA
- INSR (insulin receptor): enables, IBA; IEA
- INSRR (insulin receptor related receptor): enables, IBA
